Organism: Rattus norvegicus
Source: Rat Genome Database disease ontology annotations
Evidence codes: IDA direct assay; IEP expression pattern; IMP mutant phenotype; ISO sequence orthology

Genes annotated directly (44):
- Actb (actin, beta): IEP PMID:23237195
- Ano3 (anoctamin 3): ISO from CTD PMID:25344690
- Arid1b (AT-rich interaction domain 1B): ISO from ClinVar PMID:23815551
- Avp (arginine vasopressin): IDA PMID:12438923
- Cacna1a (calcium voltage-gated channel subunit alpha1 A): ISO from ClinVar PMID:25741868
- Cacna1h (calcium voltage-gated channel subunit alpha1 H): ISO from ClinVar PMID:25741868
- Casp12 (caspase 12): IEP PMID:18675883
- Cltc (clathrin heavy chain): ISO from ClinVar PMID:25741868
- Dyrk1a (dual specificity tyrosine phosphorylation regulated kinase 1A): susceptibility, ISO PMID:29223763
- Gabrg2 (gamma-aminobutyric acid type A receptor subunit gamma 2): ISO from CTD PMID:25362483; ISO from ClinVar PMID:25741868
- Galc (galactosylceramidase): ISO from ClinVar PMID:23462331
- Got1 (glutamic-oxaloacetic transaminase 1): IEP PMID:24373994
- Got2 (glutamic-oxaloacetic transaminase 2): IEP PMID:24373994
- Hcn1 (hyperpolarization-activated cyclic nucleotide-gated potassium channel 1): IEP PMID:15837575
- Hcn2 (hyperpolarization activated cyclic nucleotide gated potassium and sodium channel 2): IEP PMID:15837575; ISO from ClinVar PMID:25741868
- Il1b (interleukin 1 beta): IDA PMID:16393156
- Il1rn (interleukin 1 receptor antagonist): ISO PMID:16393156
- Impa2 (inositol monophosphatase 2): ISO from CTD PMID:15557493
- Mmp9 (matrix metallopeptidase 9): ISO PMID:17529876
- Mtor (mechanistic target of rapamycin kinase): ISO from ClinVar PMID:25741868
- Nf1 (neurofibromin 1): ISO from ClinVar PMID:10678181
- Npy (neuropeptide Y): IEP PMID:15800380
- Nrg1 (neuregulin 1): ISO PMID:16690933
- Nsd1 (nuclear receptor binding SET domain protein 1): ISO from ClinVar PMID:12464997
- Oca2 (OCA2 melanosomal transmembrane protein): ISO from ClinVar PMID:23010199
- Pcdh19 (protocadherin 19): ISO from ClinVar PMID:25741868
- Ptpn11 (protein tyrosine phosphatase, non-receptor type 11): ISO from ClinVar PMID:11992261
- Rnu4-2 (RNA, U4 small nuclear 2): ISO from ClinVar PMID:25741868
- Rps6ka3 (ribosomal protein S6 kinase A3): ISO from ClinVar PMID:25741868
- Ryr1 (ryanodine receptor 1): ISO from ClinVar PMID:25741868
- Ryr2 (ryanodine receptor 2): ISO from ClinVar PMID:25741868
- Scn1a (sodium voltage-gated channel alpha subunit 1): IMP PMID:20410126; ISO from ClinVar PMID:11940708; ISO from CTD PMID:21480876 | susceptibility, IMP PMID:20410126
- Scn1a<m1Kyo>: IMP PMID:20410126
- Scn1a<m2Kyo>: IMP PMID:20410126
- Scn1b (sodium voltage-gated channel beta subunit 1): ISO from CTD PMID:25362483
- Scn2a (sodium voltage-gated channel alpha subunit 2): ISO from CTD PMID:25344690; ISO from ClinVar PMID:25741868
- Scn8a (sodium voltage-gated channel alpha subunit 8): ISO from ClinVar PMID:23708187
- Sin3a (SIN3 transcription regulator family member A): ISO from ClinVar PMID:28492532
- Slc30a3 (solute carrier family 30 member 3): ISO from ClinVar
- Slc6a8 (solute carrier family 6 member 8): ISO from ClinVar PMID:15154114
- Smpd4 (sphingomyelin phosphodiesterase 4): ISO from ClinVar PMID:25741868
- Stx1b (syntaxin 1B): ISO from CTD PMID:25362483
- Tnfrsf1a (TNF receptor superfamily member 1A): ISO from ClinVar PMID:25741868
- Ush2a (usherin): ISO from ClinVar PMID:10729113

Further genes annotated to more specific terms (7):
Adgrv1, Ano4, Atp6v0c, Cpa6, Gabrd, Scn9a, Slc32a1

Disease: Febrile Seizures
Seizures that occur during a febrile episode. It is a common condition, affecting 2-5% of children aged 3 months to five years. An autosomal dominant pattern of inheritance has been identified in some families. The majority are simple febrile seizures (generally defined as generalized onset, single seizures with a duration of less than 30 minutes). Complex febrile seizures are characterized by focal onset, duration greater than 30 minutes, and/or more than one seizure in a 24 hour period. The likelihood of developing epilepsy (i.e., a nonfebrile seizure disorder) following simple febrile seizures is low. Complex febrile seizures are associated with a moderately increased incidence of epilepsy. (From Menkes, Textbook of Child Neurology, 5th ed, p784)
Identifier: DOID:9007956
Synonyms: COMPLEX FEBRILE SEIZURES; Febrile Convulsion; Febrile Convulsions; Febrile Convulsion Seizure; Febrile Convulsion Seizures; Febrile Fit
Parent terms: is a epilepsy
Child terms with annotated genes: generalized epilepsy with febrile seizures plus (10); familial febrile seizures (6)
